Calcium-activated potassium channel KCa4.2 (KCNT2)
Therapeutic Target Database, clinical trial target

Gene: KCNT2
Synonyms: Sodium and chloride-activated ATP-sensitive potassium channel Slo2.1; Sequence like an intermediate conductance potassium channel subunit; SLICK; Potassium channel subfamily T member 2
Class: Voltage-gated ion channel
Function: Outward rectifying potassium channel. Produces rapidly activating outward rectifier K(+) currents. Activated by high intracellular sodium and chloride levels. Channel activity is inhibited by ATP and by inhalation anesthetics, such as isoflurane (By similarity). Inhibited upon stimulation of G-protein coupled receptors, such as CHRM1 and GRM1.

Drugs by highest clinical status
Phase 2: phorbol 12-myristate 13-acetate (inhibitor (gating inhibitor))
Investigative: iberiotoxin (inhibitor); [14C]TEA (blocker (channel blocker))
